GO term: negative regulation of axon extension involved in axon guidance
Species: Mus musculus
Database: Gene Ontology annotations
Description: Any process that stops, prevents, or reduces the frequency, rate or extent of axon extension involved in axon guidance.
Identifier: GO:0048843
Synonyms: down regulation of axon extension involved in axon guidance; down-regulation of axon extension involved in axon guidance; downregulation of axon extension involved in axon guidance
Parent terms: is a negative regulation of axon extension; is a regulation of axon extension involved in axon guidance; is a negative regulation of chemotaxis
Regulates: negatively regulates axon extension involved in axon guidance
Aspect: biological process
Evidence codes: IDA direct assay; IEA electronic annotation; IGI genetic interaction; ISO sequence orthology; ISS sequence or structural similarity

Genes annotated directly (11):
- Sema5a (sema domain, seven thrombospondin repeats (type 1 and type 1-like), transmembrane domain (TM) and short cytoplasmic domain, (semaphorin) 5A): involved in, ISS (occurs in prosomere); ISO
- Hdac6 (histone deacetylase 6): involved in, ISO
- Sema3f (sema domain, immunoglobulin domain (Ig), short basic domain, secreted, (semaphorin) 3F): acts upstream of or within, IGI with Plxna3 (negatively regulates axon extension involved in axon guidance) PMID:11683995; IDA (negatively regulates axon extension involved in axon guidance) PMID:9753685
- Plxna3 (plexin A3): acts upstream of or within, IGI with Sema3a (negatively regulates axon extension involved in axon guidance) PMID:11683995; IGI with Sema3f (negatively regulates axon extension involved in axon guidance) PMID:11683995
- Wnt3 (WNT family member 3): acts upstream of or within, IDA PMID:18716223
- Nrp1 (neuropilin 1): acts upstream of or within, IDA (negatively regulates axon extension involved in axon guidance) PMID:9753685 | involved in, ISO; IEA
- Wnt5a (WNT family member 5A): acts upstream of or within, IGI with Ryk (negatively regulates axon extension involved in axon guidance) PMID:16723543
- Ryk (receptor-like tyrosine kinase): acts upstream of or within, IGI with Wnt5a (negatively regulates axon extension involved in axon guidance) PMID:16723543
- Slit1 (slit guidance ligand 1): involved in, ISO; IEA
- Sema3a (sema domain, immunoglobulin domain (Ig), short basic domain, secreted, (semaphorin) 3A): acts upstream of or within, IGI with Plxna3 (negatively regulates axon extension involved in axon guidance) PMID:11683995; IGI with Cntn2 (negatively regulates axon extension involved in axon guidance) PMID:18550718; IGI with L1cam (negatively regulates axon extension involved in axon guidance) PMID:18550718; IDA (negatively regulates axon extension involved in axon guidance) PMID:7748561; 1 more
- Wnt3a (WNT family member 3A): acts upstream of or within, IDA PMID:18716223
